Organism: Caenorhabditis elegans
Source: TF2DNA, genes with a predicted binding site upstream (part 2 of 2)

Predicted targets, continued:
M60.7, M70.1, M70.3, mab-10, mab-21, mac-1, maco-1, madd-3, madf-10, madf-11, madf-4, madf-5, madf-9, magi-1, magu-1, magu-2, mai-1, mak-2, mam-1, mans-2, mans-3, mans-4, maoc-1, maph-1.3, marb-1,
marc-5, marg-1, mars-1, mask-1, math-16, math-31, math-5, math-50, math-7, mau-8, max-1, max-2, mboa-2, mboa-5, mboa-7, mbtr-1, mca-1, mcm-4, mcm-5, mcm-6, mcrs-1, mcu-1, mdf-1, mdl-1, mdt-19,
mdt-22, mdt-29, mdt-6, mdt-9, mec-10, mec-14, mec-18, mec-19, mec-3, mec-9, mecr-2, meg-1, meg-2, meic-1, mel-32, melo-2, memb-1, men-1, mes-2, mesp-1, met-1, met-2, mex-3, mfap-1, mff-1,
mfsd-10, mgl-1, mgl-2, mif-2, mig-14, mig-22, mip-2, mix-1, mkk-4, mks-6, mksr-2, mlc-3, mlk-1, mlp-1, mls-1, mltn-1, mltn-11, mltn-13, mltn-2, mltn-3, mltn-4, mltn-7, mltn-9, mmad-1, mml-1,
mnm-2, mnr-1, moag-4, mob-2, mob-3, mob-4, moc-1, mocs-1, mod-1, mog-3, mog-4, mog-7, mom-1, mon-2, mop-25.1, mop-25.2, morc-1, mpk-1, mpk-2, mppb-1, mps-1, mps-2, mps-3, mpst-2, mpst-5,
mpz-1, mrck-1, mre-11, mrp-8, mrpl-1, mrpl-11, mrpl-13, mrpl-16, mrpl-19, mrpl-23, mrpl-28, mrpl-32, mrpl-34, mrpl-36, mrpl-38, mrpl-39, mrpl-40, mrpl-41, mrpl-44, mrpl-49, mrpl-50, mrpl-54, mrps-11, mrps-18B, mrps-18C,
mrps-21, mrps-24, mrps-25, mrps-30, mrps-31, mrps-33, mrps-35, msi-1, msp-142, msp-31, msp-40, msp-49, msp-57, msp-63, msp-64, msp-76, msra-1, msrp-1, msrp-3, msrp-5, msrp-6, mstr-1, mtcl-1, mtcu-1, mth-1,
mth-2, mtl-1, mtl-2, mtp-18, mtq-2, mttu-1, mul-1, mus-101, mut-7, mvb-12, mxl-3, mxt-1, myo-1, myrf-1, myrf-2, nabp-1, nac-2, nac-3, nadk-1, nape-1, nas-15, nas-20, nas-21, nas-27, nas-29,
nas-30, nas-32, nas-33, nas-4, nas-6, nasp-2, natc-3, nbet-1, ncap-1, ncbp-1, ncr-1, ncs-5, ncx-5, ndk-1, ndnf-1, ndua-2, ndub-7, nduf-11, ndx-2, ndx-8, nefr-1, nekl-1, nep-16, nep-17, nep-18,
nep-19, nep-23, nep-24, nep-26, nep-9, neto-1, nex-1, nex-2, nfi-1, nfm-1, nfx-1, nfyb-1, ngn-1, nhr-1, nhr-101, nhr-104, nhr-107, nhr-132, nhr-133, nhr-135, nhr-136, nhr-137, nhr-14, nhr-144, nhr-156,
nhr-159, nhr-16, nhr-162, nhr-17, nhr-175, nhr-178, nhr-180, nhr-19, nhr-192, nhr-193, nhr-194, nhr-199, nhr-201, nhr-203, nhr-207, nhr-21, nhr-219, nhr-222, nhr-225, nhr-229, nhr-230, nhr-242, nhr-244, nhr-248, nhr-249,
nhr-25, nhr-250, nhr-253, nhr-254, nhr-256, nhr-262, nhr-265, nhr-266, nhr-268, nhr-272, nhr-277, nhr-281, nhr-282, nhr-30, nhr-31, nhr-32, nhr-4, nhr-40, nhr-42, nhr-48, nhr-50, nhr-51, nhr-55, nhr-57, nhr-59,
nhr-62, nhr-65, nhr-68, nhr-69, nhr-71, nhr-76, nhr-82, nhr-86, nhr-87, nhr-89, nhr-90, nhr-91, nhr-94, nhr-99, nhx-5, nhx-8, nhx-9, nipa-1, nipi-3, nipi-4, nish-1, nkb-2, nkcc-1, nlp-10, nlp-101,
nlp-11, nlp-21, nlp-22, nlp-23, nlp-24, nlp-25, nlp-27, nlp-28, nlp-29, nlp-3, nlp-35, nlp-45, nlp-46, nlp-48, nlp-50, nlp-55, nlp-57, nlp-60, nlp-69, nlp-7, nlp-70, nlp-76, nlp-88, nlp-9, nmad-1,
nmat-1, nmrk-1, nmt-1, nmy-1, nnt-1, nobh-1, noca-2, nol-14, nol-16, nol-53, nol-9, nola-3, nop-1, nos-3, nosr-1, npax-1, nphp-1, nphp-4, npp-14, npp-24, npp-25, npp-4, npp-5, npp-9, npr-14,
npr-17, npr-20, npr-22, npr-23, npr-27, npr-28, npr-3, npr-41, npr-9, nra-1, nra-4, nrd-1, nrde-3, nrfl-1, nrx-1, nsf-1, nspa-2, nspa-4, nspa-5, nspa-9, nspb-1, nspb-12, nspb-2, nspb-8, nspe-5,
nspe-7, nspe-8, nspg-10, nspg-14, nspg-7.2, nspg-8, nspg-9, nsph-2, nsph-3.1, nsph-3.2, nsph-4.1, nsph-4.2, nssp-13, nssp-2, nssp-28, nssp-35, nssp-37, nssp-39, nssp-46, nssp-47, nssp-5, nssp-50, nssp-51, nssp-61, nssp-63,
nssp-65, nssp-7, nssp-70, nssp-71, nssp-76, nssp-79, nssp-85, nstp-4, nstp-5, ntc-1, nte-1, ntl-11, ntl-2.2, ntl-3, ntl-9, nuaf-1, nuc-1, nucl-1, nud-1, nud-2, num-1, nuo-3, nurf-1, nyn-1, nyn-3,
oac-16, oac-19, oac-23, oac-25, oac-28, oac-32, oac-39, oac-5, oac-50, oac-54, oac-6, oac-7, oat-1, oatr-1, ocr-1, oct-2, octr-1, odr-4, oef-1, oig-1, oig-3, oig-4, ola-1, oma-1, orai-1,
orc-5, osm-10, osm-6, osm-8, osm-9, osp-1, osta-2, otpl-3, otpl-5, otub-2, oxa-1, paa-1, pad-1, pad-2, paf-2, pag-3, pah-1, pal-1, pals-1, pals-10, pals-2, pals-22, pals-28, pals-30, pals-33,
pals-37, pals-40, pals-7, pals-9, pan-1, pana-1, panl-2, pap-1, paqr-1, paqr-2, par-1, par-3, par-5, parn-1, pas-1, pat-12, pat-3, patr-1, pax-1, pax-3, paxt-1, pbo-4, pbs-1, pccb-1, pcdr-1,
pch-2, pck-2, pcmd-1, pcp-3, pcs-1, pct-1, pcyt-1, pcyt-2.1, pdcd-2, pde-4, pdha-1, pdi-1, pdk-1, pdl-1, pei-1, pei-2, pek-1, peli-1, pelo-1, pen-2, pept-1, perm-3, pes-1, pfd-3, pfd-4,
pfk-1.1, pfn-2, pfn-3, pgam-5, pghm-1, pgl-2, pgl-3, pgm-3, pgp-11, pgp-3, pgp-7, pha-4, phaf-1, phat-2, phat-4, phat-5, phb-2, phlp-2, pho-13, pho-14, php-3, phy-3, phyh-1, pid-2, pig-1,
piga-1, pigm-1, pign-1, pigu-1, pigv-1, pigw-1, piit-1, pinn-1, pir-2, pitp-1, pitr-1, pkal-1, pkc-3, pkd-2, pkn-1, plc-1, plc-2, pld-1, plk-1, plk-2, plk-3, plp-2, plpp-1.1, plpp-1.3, plr-1,
pmk-2, pmk-3, pmlr-1, pmp-1, pmp-2, pmp-3, pmpl-1, pms-2, pmt-2, pnk-1, pno-1, pnp-1, pnpt-1, pod-1, pole-1, pole-2, pole-3, pole-4, polg-1, poml-3, poml-4, popl-4, popl-7, ppat-1, ppcd-1,
ppfr-2, pph-4.1, ppm-1.A, ppm-1.G, ppm-1.H, ppm-2, pps-1, pqm-1, pqn-11, pqn-16, pqn-18, pqn-2, pqn-24, pqn-25, pqn-26, pqn-27, pqn-36, pqn-48, pqn-63, pqn-65, pqn-71, pqn-73, pqn-74, pqn-8, pqn-80,
pqn-88, pqn-96, prdh-1, prdm-14, prdx-3, prg-2, prhg-1, pri-1, prk-2, prmt-1, prmt-4, prmt-9, pro-3, prom-1, prp-39, prp-8, prp-9, prx-11, prx-13, prx-5, psa-3, psf-2, pssy-1, pstk-1, ptb-1,
ptc-2, ptp-1, ptp-3, ptp-5.3, ptp-8, ptr-11, ptr-12, ptr-19, ptr-21, ptr-22, ptr-23, ptr-3, ptr-9, ptrn-1, pud-2.1, pud-2.2, pudl-1, pudl-2, puf-3, puf-7, puf-9, pugs-4, pup-2, pus-1, pvf-1,
pygl-1, pyk-1, pyp-1, pzls-1, qns-1, R01B10.2, R01H10.4, R02C2.1, R02C2.7, R02D3.8, R02D5.3, R02D5.8, R02F11.10, R02F2.1, R02F2.8, R03D7.15, R03G8.1, R03G8.6, R03H10.1, R03H10.6, R04A9.1, R04B3.1, R04B5.1, R04B5.11, R04B5.5,
R04D3.3, R04E5.8, R05C11.4, R05D3.3, R05D7.2, R05F9.7, R05G6.11, R05G9.1, R05G9.3, R05H10.3, R05H10.7, R06A10.3, R06A10.5, R07B1.13, R07B7.10, R07B7.2, R07C3.3, R07D5.2, R07E3.4, R07E3.6, R07E3.7, R07E5.11, R07E5.17, R07E5.4, R07E5.5,
R07E5.7, R07G3.7, R07H5.9, R08A2.1, R08A2.9, R08B4.3, R08C7.1, R08D7.4, R08D7.7, R08E5.1, R08F11.1, R08F11.7, R09A8.1, R09B5.11, R09E10.1, R09E10.13, R09F10.8, R09H10.6, R102.3, R102.8, R105.1, R106.5, R107.5, R10D12.10, R10E4.1,
R10E4.6, R10E4.7, R10E9.3, R10F2.5, R10H10.3, R11.3, R11.4, R119.1, R119.3, R11F4.1, R11G1.7, R12B2.6, R12B2.8, R12C12.4, R12E2.7, R12G8.1, R13A1.1, R13A1.7, R13A5.11, R13A5.7, R13D11.11, R13H4.7, R13H9.6, R144.3, R148.3,
R160.6, R186.8, R74.8, rab-10, rab-14, rab-18, rab-33, rab-5, rab-7, rabi-1, rac-2, rad-50, rad-51, rad-54.B, ram-2, rars-2, ras-1, rba-1, rbg-3, rbm-3.1, rbm-3.2, rbm-39, rbm-5, rbpl-1, rbx-2,
rde-10, rde-12, rde-8, rdl-1, ref-2, rege-1, repo-1, ret-1, rev-3, rexd-1, rfc-2, rfc-3, rfgp-1, rfgp-2, rft-2, rgs-11, rgs-3, rgs-4, rgs-5, rgs-6, rgs-9, rha-1, rha-2, rho-1, rhr-1,
rhy-1, rib-1, rib-2, ribo-1, ric-19, ric-4, ric-8, rict-1, rig-1, rig-5, rilp-1, riok-1, rips-1, rme-4, rmh-2, rml-3, rml-5, rnf-1, rnf-126, rnh-1.1, rnh-1.2, rnh-2, rnp-1, rnp-5, rnp-6,
rnp-7, rnp-8, rod-1, rol-1, rom-1, rom-4, row-1, rpac-19, rpap-2, rpb-10, rpc-1, rpc-11, rpia-1, rpl-12, rpl-13, rpl-14, rpl-23, rpl-26, rpl-28, rpl-3, rpl-31, rpl-32, rpl-34, rpl-9, rplp-1,
rplp-2.2, rpn-1, rpn-10, rpn-2, rps-12, rps-13, rps-18, rps-19, rps-2, rps-21, rps-23, rps-26, rps-3A, rps-5, rps-6, rps-9, rpsa-1, rpt-3, rpt-6, rrf-2, rrp-8, rrsr-1, rsbp-1, rsd-3, rskn-1,
rsp-3, rsp-4, rsr-2, rsu-1, rtkn-1, rund-1, sad-1, saeg-1, sago-1, sams-1, sams-5, sand-1, sar-1, sars-1, sax-1, sax-3, sax-7, sbsp-1, sca-1, scav-3, scav-4, scav-5, scd-1, scl-10, scl-13,
scl-17, scl-19, scl-2, scl-23, scl-25, scl-26, scl-3, sco-1, scpr-1, scrm-6, scrm-8, sde-2, sdha-1, sdhd-1, sds-22, sdz-13, sdz-16, sdz-26, sdz-27, sdz-31, sdz-4, sdz-5, seb-3, sec-11, sec-12,
sec-16A.2, sec-20, sec-23, sec-3, sec-31, sec-6, sec-8, secs-1, seip-1, sek-3, sek-4, sel-1, sel-10, sel-2, selt-1.2, sem-2, sep-1, sepa-1, ser-1, ser-2, ser-6, serp-1.1, serp-1.2, set-10, set-13,
set-18, set-27, set-33, set-4, set-5, set-8, seu-1, sex-1, sft-1, sft-4, sftb-6, sfxn-1.1, sfxn-1.4, sfxn-1.5, sfxn-2, sgcb-1, sgn-1, shc-2, shk-1, shn-1, siah-1, sid-2, sinh-1, ska-3, sknr-1,
skr-16, skr-2, slc-25A10, slc-25A18.2, slc-25A21, slc-25A42, slc-25A51, slc-30A5, slc-36.3, slc-9B.1, slcf-2, slcr-46.1, slcr-46.3, sld-2, sld-5, sli-1, slo-1, slo-2, slr-2, slt-1, sma-1, sma-3, sma-5, sma-6, sma-9,
smap-1, smcl-1, smd-1, smg-6, smg-7, smg-9, smgl-1, smi-1, smp-1, smrc-1, sms-2, sms-3, smu-1, snb-2, snb-5, snb-6, snb-7, snf-3, snf-9, snfc-5, snn-1, snpc-3.1, snpc-4, snr-1, snr-4,
snrp-3, snrp-40.1, snrp-40.2, snt-2, snt-4, snx-1, snx-14, snx-17, snx-27, snx-6, sodh-2, sol-2, somi-1, sop-3, sosi-1, sox-3, spc-2, spch-3, spd-1, spd-5, spe-11, spe-12, spe-15, spe-17, spe-27,
spe-29, spe-38, spe-4, spe-40, spe-42, spe-43, spe-44, spe-46, spe-47, spe-5, spe-55, spe-57, spe-58, spe-6, spe-9, spg-20, spi-3, spig-1, spig-11, spig-12, spig-18, spig-7, spin-1, spin-3, spin-4,
spl-1, spn-4, spp-10, spp-11, spp-17, spp-18, spp-25, spp-3, spp-4, spp-8, spr-2, spr-3, spr-5, sprp-4, spsp-1, sptf-1, sptl-1, sqr-1, sqrd-1, sqst-3, sqst-4, sqv-1, sqv-5, sra-10, sra-13,
sra-24, sra-26, sra-27, sra-3, sra-33, sra-35, sra-39, sra-7, srab-10, srab-13, srab-14, srab-17, srab-24, srab-4, srb-19, srb-7, srbc-12, srbc-13, srbc-18, srbc-24, srbc-26, srbc-3, srbc-39, srbc-43, srbc-50,
srbc-59, srbc-7, srbc-79, src-1, srd-10, srd-16, srd-17, srd-21, srd-3, srd-30, srd-32, srd-33, srd-4, srd-43, srd-5, srd-55, srd-61, srd-66, srd-69, srd-7, srd-70, srd-71, srd-72, srd-74, srd-75,
srd-9, srdf-2.1, srdf-3, srdh-1, sre-12, sre-15, sre-19, sre-2, sre-23, sre-24, sre-26, sre-27, sre-32, sre-33, sre-34, sre-42, sre-43, sre-45, sre-46, sre-47, sre-55, srg-13, srg-14, srg-15, srg-2,
srg-20, srg-27, srg-3, srg-36, srg-38, srg-41, srg-44, srg-45, srg-8, srh-104, srh-105, srh-109, srh-111, srh-112, srh-115, srh-116, srh-118, srh-128, srh-130, srh-131, srh-133, srh-136, srh-137, srh-138, srh-139,
srh-140, srh-145, srh-147, srh-16, srh-169, srh-17, srh-170, srh-173, srh-179, srh-181, srh-182, srh-185, srh-186, srh-187, srh-211, srh-212, srh-213, srh-220, srh-236, srh-237, srh-239, srh-240, srh-243, srh-247, srh-248,
srh-250, srh-265, srh-266, srh-269, srh-27, srh-270, srh-272, srh-274, srh-281, srh-283, srh-288, srh-292, srh-293, srh-301, srh-38, srh-40, srh-46, srh-48, srh-5, srh-55, srh-72, srh-75, srh-76, srh-78, srh-79,
srh-87, srh-95, srh-97, srh-99, sri-12, sri-15, sri-18, sri-29, sri-30, sri-31, sri-32, sri-38, sri-40, sri-43, sri-47, sri-5, sri-53, sri-63, sri-65, sri-66, sri-67, sri-69, sri-7, srj-13, srj-20,
srj-22, srj-27, srj-4, srj-53, srj-57, srj-7, srlf-14, srlf-15, srlf-19, srlf-29, srlf-3, srm-1, srm-4, srm-6, sro-1, srp-5, srpa-68, srpa-72, srr-1, srr-8, srsx-10, srsx-13, srsx-17, srsx-25, srsx-26,
srsx-31, srsx-33, srsx-35, srsx-40, srsx-5, srt-16, srt-18, srt-35, srt-40, srt-41, srt-45, srt-59, srt-69, srt-71, sru-12, sru-13, sru-15, sru-16, sru-17, sru-19, sru-2, sru-29, sru-36, sru-39, sru-4,
sru-9, srv-12, srv-17, srv-22, srv-24, srv-29, srv-31, srv-32, srv-34, srv-4, srv-6, srv-7, srv-9, srw-10, srw-102, srw-103, srw-111, srw-121, srw-127, srw-13, srw-132, srw-136, srw-141, srw-142, srw-143,
srw-145, srw-23, srw-30, srw-33, srw-35, srw-36, srw-43, srw-48, srw-54, srw-56, srw-58, srw-67, srw-68, srw-72, srw-76, srw-84, srw-89, srw-94, srw-95, srw-99, srx-110, srx-115, srx-125, srx-128, srx-13,
srx-130, srx-136, srx-18, srx-28, srx-36, srx-38, srx-47, srx-48, srx-5, srx-58, srx-6, srx-62, srx-66, srx-74, srx-80, srx-97, srxa-10, srxa-11, srxa-14, srxa-15, srxa-16, srxa-8, srz-101, srz-11, srz-18,
srz-24, srz-38, srz-48, srz-60, srz-61, srz-63, srz-74, srz-76, srz-8, srz-82, srz-85, srz-9, srz-90, srz-95, ssb-1, ssl-1, ssp-11, ssp-28, ssp-32, ssp-35, ssp-36, ssp-9, ssq-1, ssq-4, sssh-1,
sst-20, stip-1, sto-3, sto-6, str-101, str-106, str-114, str-12, str-122, str-125, str-129, str-13, str-131, str-136, str-139, str-14, str-146, str-15, str-154, str-16, str-161, str-162, str-177, str-223, str-226,
str-228, str-229, str-231, str-232, str-238, str-244, str-248, str-25, str-254, str-255, str-263, str-264, str-267, str-3, str-32, str-40, str-41, str-45, str-48, str-55, str-60, str-63, str-64, str-66, str-67,
str-69, str-7, str-74, str-78, str-85, str-87, str-89, str-9, str-93, strd-1, strl-1, subs-4, sucg-1, sucl-2, suds-3, suf-1, sul-3, sulp-1, sumv-1, suox-1, sup-17, sup-35, supr-1, sups-1, sur-2,
suro-1, svct-1, swah-1, sws-1, swsn-3, swt-7, syd-9, syg-2, sygl-1, sym-4, symk-1, syp-2, sys-1, syx-17, syx-18, syx-2, syx-7, T01C3.2, T01D1.4, T01D1.8, T01D3.3, T01E8.1, T01G1.2, T01H3.3, T01H3.5,
T02C5.1, T02D1.8, T02E1.6, T02E1.7, T02G5.3, T02G5.4, T02G6.2, T02G6.5, T02H6.10, T02H6.3, T02H6.4, T02H6.8, T02H6.9, T03F7.6, T03G6.3, T04A6.1, T04A6.3, T04B8.5, T04F3.3, T04F3.4, T04F8.2, T04F8.7, T04G9.4, T05A1.5, T05A12.3,
T05A8.1, T05A8.8, T05B4.10, T05B9.2, T05C1.1, T05C12.1, T05C12.15, T05C12.8, T05C3.6, T05D4.2, T05E12.8, T05E12.9, T05F1.2, T05F1.7, T05F1.8, T05F1.9, T05H4.3, T05H4.4, T06A10.106, T06A4.1, T06C12.14, T06D4.1, T06D4.6, T06D8.10, T06E6.15,
T06E8.2, T06G6.3, T06G6.4, T07A9.15, T07C4.3, T07D10.1, T07D3.2, T07D3.6, T07D3.9, T07E3.3, T07F12.4, T07F8.1, T07F8.4, T07G12.8, T07H3.10, T08A9.13, T08B6.4, T08D10.5, T08D2.2, T08D2.5, T08D2.8, T08E11.8, T08G11.3, T08G3.13, T08G5.15,
T08G5.7, T08G5.9, T08H10.3, T09A5.15, T09A5.4, T09B4.3, T09B4.5, T09E11.3, T09F3.2, T09F3.4, T10B11.6, T10B5.2, T10C6.16, T10C6.6, T10E9.4, T10G3.8, T10H9.1, T11F9.10, T11F9.14, T11F9.22, T11F9.7, T11G6.5, T11G6.7, T12A7.9, T12B5.14,
T12C9.7, T12G3.2, T12G3.4, T13C2.2, T13C5.10, T13G4.1, T13G4.7, T13H5.1, T14G10.8, T15B7.15, T15D6.5, T16A9.3, T16D1.1, T16G1.13, T16G1.4, T16G1.9, T16G12.4, T18D3.1, T18D3.9, T19A5.3, T19C3.3, T19C3.4, T19C3.5, T19C4.5, T19C9.10,
T19C9.8, T19D12.5, T19D7.5, T19E7.6, T19H5.4, T20D4.15, T20D4.19, T20D4.8, T20D4.9, T20F5.4, T20F5.6, T20G5.8, T21B4.15, T21C12.4, T21C12.8, T21E8.5, T21H3.1, T22B11.3, T22B3.3, T22B7.4, T22B7.7, T22C1.1, T22C1.11, T22C1.8, T22C1.9,
T22C8.6, T22D1.18, T22D1.5, T22D1.8, T22F3.10, T22F3.12, T22F3.7, T22F3.8, T22F7.3, T22G5.1, T23B12.5, T23B5.3, T23D5.3, T23E7.2, T23E7.6, T23F4.2, T23H2.3, T24B8.4, T24C12.4, T24D5.1, T24D8.6, T24E12.1, T24H10.1, T25B9.3, T25D1.1,
T25D3.3, T25D3.4, T25E12.16, T25F10.1, T25G12.13, T25G12.6, T26C11.4, T26C12.1, T26C12.2, T26C12.3, T26C5.2, T26E3.4, T26E3.6, T26E3.7, T26G10.4, T26G10.8, T26G10.9, T26H10.2, T26H5.4, T27A1.1, T27A1.3, T27A3.8, T27A8.2, T27A8.4, T27E7.4,
T27E9.6, T27F6.1, T27F6.10, T28A8.6, T28C12.2, T28C12.6, T28C6.7, T28F3.5, T28F3.8, T28F4.6, T28H10.2, taf-10, taf-11.1, taf-11.3, taf-13, taf-6.1, taf-6.2, taf-8, tag-115, tag-124, tag-131, tag-138, tag-164, tag-18, tag-180,
tag-244, tag-272, tag-273, tag-281, tag-290, tag-294, tag-296, tag-51, tag-68, tag-72, tag-89, tag-96, tank-1, tap-1, tasp-1, tass-1, tat-3, tat-6, tba-2, tba-6, tba-7, tba-9, tbb-1, tbb-2, tbb-4,
tbc-14, tbc-18, tbc-6, tbc-8, tbx-11, tbx-2, tbx-34, tbx-36, tbx-37, tbx-38, tbx-41, tbx-43, tbx-9, tcc-1, tceb-3, tcl-2, tctn-1, tdo-2, tdpt-1, ten-1, test-1, tfg-1, tgt-2, thn-1, thn-2,
thn-3, thoc-1, thum-1, tiar-1, tig-2, timm-17B.2, tkt-1, tlf-1, tlk-1, tln-1, tmc-2, tmed-10, tmem-120, tmem-131, tmem-135, tmem-145, tmem-184, tmem-231, tmem-39, tnsl-1, tnt-3, tnt-4, toca-1, toe-1, toe-2,
toh-1, tom-1, tomm-7, tomm-70, tos-1, tpk-1, tppp-1, tps-1, trap-2, trap-3, tre-3, tre-5, tres-1, tric-1B.1, tric-1B.2, trm-2A, trmt-10A, trp-2, trp-4, trpl-2, trpl-3, trpp-10, trpp-9, trr-1, trx-5,
trxr-2, try-16, tsct-1, tsen-2, tsen-34, tsp-13, tsp-19, tsp-3, ttb-1, ttbk-2.1, ttbk-2.2, ttbk-3, ttbk-8.2, ttc-17, ttc-4, ttc-5, ttm-1, ttm-2, ttr-1, ttr-11, ttr-20, ttr-23, ttr-25, ttr-28, ttr-29,
ttr-40, ttr-42, ttr-45, ttr-48, ttr-51, ttr-52, ttr-55, ttr-57, ttr-58, ttr-7, ttx-7, tut-2, twk-1, twk-13, twk-20, twk-22, twk-24, twk-25, twk-29, twk-32, twk-33, twk-4, twk-43, twk-48, twk-49,
twk-5, txdc-12.1, txt-1, txt-10, txt-11, txt-18, txt-4, txt-6, txt-7, tyms-1, tyr-3, tyr-4, tyr-5, tyra-3, uba-5, ubc-12, ubc-17, ubc-21, ubc-22, ubc-23, ubc-25, ubc-3, ubc-7, ubh-1, ubh-3,
ubl-5, ubq-1, ubql-1, ubr-1, ubr-5, ubxn-2, ucr-2.1, ucr-2.2, uev-2, ufd-1, ufd-3, ufm-1, ugt-11, ugt-16, ugt-27, ugt-37, ugt-38, ugt-4, ugt-40, ugt-49, ugt-50, ugt-52, ugt-62, ugt-65, ugtp-1,
ula-1, ulp-3, ulp-5, unc-103, unc-105, unc-108, unc-11, unc-119, unc-122, unc-129, unc-13, unc-130, unc-132, unc-16, unc-2, unc-22, unc-32, unc-34, unc-37, unc-39, unc-4, unc-44, unc-45, unc-49, unc-53,
unc-6, unc-63, unc-73, unc-82, unc-83, unc-93, unc-98, unk-1, upb-1, upp-1, uroc-1, usip-1, uso-1, usp-14, usp-50, utp-20, uvs-1, vab-10, vab-15, vab-23, vab-7, vamp-8, vang-1, vap-1, vap-2,
vars-1, VB0393L.2, vep-2, vet-1, VF13D12L.3, vha-1, vha-20, vha-3, vha-4, vha-9, viro-2, vit-1, vit-2, vit-6, vkmt-1, vmo-1, vps-20, vps-24, vps-25, vps-32.2, vps-34, vps-37, vps-45, vps-52, VW02B12L.2,
W01A11.7, W01A8.8, W01B6.3, W01F3.2, W01G7.4, W01H2.2, W02A2.8, W02B3.3, W02D3.12, W02D7.5, W02D7.6, W02D7.9, W02D9.6, W02D9.7, W02F12.2, W02F12.8, W02G9.10, W02H3.1, W02H5.16, W02H5.8, W03A5.2, W03B1.1, W03B1.3, W03B1.5, W03C9.1,
W03C9.2, W03C9.5, W03C9.6, W03D8.1, W03D8.5, W03D8.7, W03F11.4, W03F8.4, W03G1.5, W03H9.1, W04A4.6, W04A8.2, W04A8.6, W04B5.3, W04B5.5, W04D12.1, W04D2.4, W04E12.2, W04E12.4, W04G3.10, W04G5.16, W04G5.3, W04G5.7, W04H10.1, W04H10.6,
W05B10.4, W05B2.7, W05F2.4, W05F2.7, W05F2.8, W05H5.2, W05H7.1, W05H9.4, W06A11.1, W06A7.2, W06A7.4, W06B4.2, W06D11.2, W06D11.3, W06D4.3, W06E11.1, W06F12.3, W06G6.11, W06G6.12, W07B8.4, W07E11.1, W07G4.5, W08E12.5, W08E12.6, W08E12.9,
W08F4.11, W08F4.12, W08F4.13, W08F4.3, W08G11.1, W08G11.5, W09B6.4, W09C2.8, W09C3.1, W09C3.8, W09C5.1, W09D10.4, W09D6.4, W09G12.8, W09G3.1, W09G3.6, W09G3.7, W10C8.3, W10C8.4, W10C8.5, W10C8.6, W10D9.1, W10G11.17, W10G11.2, W10G11.4,
wago-11, wago-2, wago-4, wago-5, wah-1, wdfy-2, wdr-46, wdr-5.3, wht-4, wht-7, wht-8, wrt-10, wrt-3, wrt-7, wshc-5, wve-1, wwp-1, xbp-1, xbx-4, xpb-1, xpo-2, xrep-4, xrn-2, Y102A11A.5, Y102A5C.36,
Y102A5C.4, Y102A5C.40, Y104H12D.2, Y105C5A.12, Y105C5A.1273, Y105C5A.22, Y105C5A.24, Y105C5B.1, Y105C5B.17, Y105C5B.18, Y105C5B.9, Y105E8A.13, Y105E8A.2, Y105E8A.21, Y105E8B.11, Y106G6D.1, Y106G6E.1, Y106G6G.1, Y106G6H.1, Y106G6H.9, Y110A2AL.2, Y111B2A.1, Y111B2A.2, Y113G7A.14, Y113G7B.12,
Y113G7C.1, Y116A8A.4, Y116A8A.6, Y116A8C.1, Y116A8C.19, Y116A8C.24, Y116A8C.37, Y116A8C.38, Y116A8C.43, Y116A8C.463, Y116A8C.467, Y116A8C.9, Y119C1B.1, Y11D7A.10, Y11D7A.3, Y11D7A.8, Y14H12A.1, Y15E3A.3, Y16B4A.2, Y17G7B.18, Y17G7B.23, Y17G7B.8, Y17G9B.2, Y17G9B.4, Y17G9B.8,
Y18H1A.15, Y18H1A.4, Y19D10A.11, Y19D10A.16, Y19D10B.1, Y22D7AL.11, Y22D7AL.15, Y22D7AL.16, Y22D7AL.6, Y22D7AL.7, Y22D7AR.12, Y23B4A.1, Y23H5B.12, Y23H5B.7, Y24D9B.1, Y25C1A.2, Y25C1A.6, Y25C1A.8, Y26D4A.21, Y26D4A.5, Y26E6A.3, Y27F2A.10, Y27F2A.11, Y27F2A.8, Y32B12A.5,
Y32B12B.1, Y32B12B.2, Y32F6B.1, Y32G9A.12, Y32G9A.13, Y32G9A.2, Y32H12A.6, Y32H12A.7, Y32H12A.8, Y34B4A.7, Y34D9A.3, Y34D9A.8, Y37A1A.4, Y37D8A.4, Y37D8A.5, Y37E11AL.3, Y37E11AL.4, Y37E11AM.2, Y37E11B.1, Y37E11B.5, Y37E3.19, Y37F4.5, Y37F4.6, Y37H2A.1, Y37H2A.13,
Y37H2A.18, Y37H9A.1, Y38A10A.2, Y38C1AA.7, Y38C1AB.3, Y38C1AB.7, Y38E10A.22, Y38E10A.24, Y38E10A.9, Y38F1A.1, Y38F1A.2, Y38F2AL.12, Y38H6A.1, Y38H6A.5, Y38H6C.13, Y38H6C.18, Y38H6C.20, Y38H8A.1, Y38H8A.7, Y39A1A.2, Y39A1A.3, Y39A3A.2, Y39A3A.3, Y39A3CL.3, Y39A3CL.4,
Y39A3CL.7, Y39A3CR.5, Y39B6A.1, Y39B6A.25, Y39B6A.27, Y39B6A.3, Y39B6A.32, Y39B6A.34, Y39B6A.42, Y39B6A.43, Y39B6A.7, Y39B6A.9, Y39E4B.6, Y39F10A.3, Y39F10C.3, Y39G10AL.1, Y39G10AR.32, Y39G8B.1, Y39G8B.10, Y39G8B.2, Y40A1A.1, Y40A1A.2, Y40B10A.5, Y40B10A.9, Y40B10B.1,
Y40C5A.4, Y40C7B.4, Y40H7A.2, Y40H7A.9, Y41C4A.11, Y41C4A.12, Y41C4A.7, Y41D4A.7, Y41D4B.24, Y41E3.6, Y41E3.7, Y41E3.8, Y41G9A.10, Y41G9A.5, Y42H9AR.1, Y42H9AR.5, Y43B11AL.1, Y43C5A.4, Y43C5B.2, Y43C5B.3, Y43D4A.1, Y43F11A.1, Y43F11A.4, Y43F8B.2, Y43F8B.25,
Y43F8B.29, Y43F8C.11, Y43F8C.16, Y43F8C.17, Y43F8C.18, Y43F8C.9, Y43H11AL.1, Y44A6C.2, Y44A6D.6, Y44A6D.7, Y45F10A.7, Y45F10B.3, Y45F10C.1, Y45F3A.1, Y45F3A.9, Y45G12C.16, Y45G12C.3, Y45G5AM.7, Y45G5AM.9, Y46B2A.3, Y46D2A.1, Y46G5A.14, Y46G5A.34, Y46G5A.39, Y46H3A.4,
Y46H3A.5, Y46H3C.7, Y46H3D.1, Y46H3D.8, Y47D3A.20, Y47D3A.21, Y47D3A.32, Y47D3A.5, Y47D7A.15, Y47D9A.4, Y47G6A.18, Y47G6A.19, Y47G6A.7, Y47G7B.2, Y47H10A.4, Y47H9C.12, Y47H9C.15, Y47H9C.8, Y48B6A.13, Y48B6A.5, Y48D7A.1, Y48E1C.1, Y48G10A.1, Y48G10A.2, Y48G1A.1,
Y48G1A.2, Y48G1BL.6, Y48G1C.12, Y48G8AL.16, Y48G8AR.2, Y48G9A.9, Y49A3A.4, Y49E10.25, Y49E10.29, Y49E10.4, Y49F6B.12, Y49F6B.13, Y49F6B.6, Y49F6B.9, Y49F6C.8, Y49G5A.1, Y4C6A.1, Y4C6A.4, Y4C6B.1, Y50C1A.2, Y50D4A.1, Y50D4B.2, Y50D7A.8, Y50E8A.12, Y50E8A.2,
Y51A2B.4, Y51A2B.5, Y51A2B.6, Y51A2B.8, Y51A2B.9, Y51B9A.14, Y51B9A.5, Y51B9A.8, Y51F10.4, Y51F10.7, Y51H4A.13, Y51H4A.21, Y51H4A.23, Y51H4A.6, Y51H4A.938, Y51H7BR.8, Y51H7C.12, Y51H7C.15, Y51H7C.8, Y51H7C.9, Y52B11A.10, Y52B11A.19, Y52B11A.8, Y52D5A.2, Y52E8A.2,
Y52E8A.6, Y53C10A.6, Y53C12A.10, Y53C12B.7, Y53F4B.20, Y53F4B.23, Y53F4B.24, Y53F4B.39, Y53F4B.51, Y53G8AM.6, Y53G8AR.1, Y53G8AR.5, Y53G8B.1, Y53H1B.2, Y54E10BL.1, Y54E2A.10, Y54E2A.5, Y54E2A.8, Y54E2A.9, Y54E5A.8, Y54F10AM.11, Y54F10AM.8, Y54F10BM.12, Y54G11A.7, Y54G2A.12,
Y54G2A.16, Y54G2A.18, Y54G2A.19, Y54G2A.32, Y54G2A.40, Y54G2A.41, Y54G2A.44, Y54G2A.48, Y54G2A.49, Y54G2A.50, Y54G2A.73, Y55B1AR.3, Y55B1AR.4, Y55B1BL.1, Y55D5A.2, Y55F3AM.11, Y55F3AM.13, Y55F3AM.21, Y56A3A.16, Y56A3A.28, Y56A3A.6, Y57A10A.27, Y57A10A.29, Y57A10A.8, Y57A10B.7,
Y57A10C.1, Y57A10C.10, Y57A10C.11, Y57E12AL.2, Y57E12B.4, Y57G11B.6, Y57G11C.1131, Y57G11C.18, Y57G11C.20, Y57G11C.36, Y57G11C.5, Y57G7A.11, Y57G7A.6, Y57G7A.8, Y58A7A.3, Y58A7A.4, Y58A7A.5, Y59E9AL.36, Y59E9AR.10, Y59E9AR.8, Y59E9AR.9, Y59H11AM.4, Y5H2A.4, Y60A3A.25, Y61A9LA.1,
Y61A9LA.12, Y61A9LA.7, Y62E10A.20, Y62F5A.10, Y62F5A.12, Y62F5A.9, Y62H9A.1, Y62H9A.14, Y62H9A.3, Y62H9A.8, Y62H9A.9, Y64G10A.2, Y64H9A.1, Y64H9A.2, Y65A5A.1, Y65B4A.2, Y65B4A.7, Y65B4A.8, Y65B4BL.1, Y65B4BL.3, Y65B4BL.4, Y65B4BL.7, Y65B4BR.1, Y66A7A.4, Y66A7A.9,
Y66D12A.1, Y66D12A.10, Y66D12A.11, Y66D12A.21, Y66H1A.5, Y67A10A.2, Y67A10A.7, Y67D2.5, Y67D8B.1, Y67D8B.2, Y67D8B.3, Y67H2A.10, Y68A4A.10, Y69A2AR.14, Y69A2AR.19, Y69A2AR.32, Y69E1A.4, Y6B3B.1, Y6B3B.7, Y6D1A.1, Y6E2A.1, Y6E2A.4, Y6E2A.7, Y6G8.14, Y6G8.15,
Y6G8.2, Y6G8.5, Y70C5B.1, Y71A12B.10, Y71A12B.11, Y71A12B.15, Y71A12B.8, Y71F9AL.10, Y71F9AL.11, Y71F9AL.12, Y71F9AL.2, Y71F9AL.6, Y71F9AL.7, Y71F9AL.9, Y71F9AR.2, Y71F9AR.4, Y71F9B.13, Y71G12B.13, Y71G12B.2, Y71G12B.23, Y71G12B.27, Y71G12B.28, Y71H2AM.25, Y72A10A.1, Y73B3A.13,
Y73B3A.21, Y73B6A.1, Y73B6A.3, Y73B6BL.27, Y73B6BL.28, Y73B6BL.31, Y73B6BL.37, Y73C8C.10, Y73E7A.3, Y73F4A.2, Y73F4A.3, Y73F8A.1159, Y73F8A.15, Y73F8A.20, Y73F8A.23, Y75B12B.1, Y75B7AR.1, Y75B7B.1, Y75B7B.2, Y75B8A.13, Y75B8A.28, Y75B8A.31, Y75B8A.32, Y75B8A.6, Y75B8A.8,
Y75D11A.6, Y76A2B.4, Y77E11A.16, Y79H2A.12, Y79H2A.2, Y7A5A.3, Y7A5A.9, Y80D3A.16, Y80D3A.8, Y81G3A.2, Y82E9BL.19, Y82E9BL.3, Y82E9BL.5, Y82E9BR.1, Y82E9BR.17, Y82E9BR.19, Y82E9BR.20, Y82E9BR.3, Y82E9BR.5, Y82E9BR.7, Y82E9BR.8, Y82E9BR.9, Y87G2A.13, Y92H12A.2, Y92H12BM.1,
Y92H12BR.3, Y92H12BR.4, Y94H6A.3, Y94H6A.5, Y95B8A.4, Y95B8A.6, Y97E10AR.1, Y9C2UA.1, Y9C9A.16, yif-1, ymel-1, yop-1, ZC123.1, ZC13.10, ZC15.1, ZC15.3, ZC190.10, ZC190.4, ZC190.6, ZC196.9, ZC204.12, ZC21.10, ZC21.6, ZC21.9, ZC239.22,
ZC239.3, ZC247.2, ZC250.2, ZC317.2, ZC317.7, ZC373.2, ZC374.2, ZC376.8, ZC395.4, ZC395.5, ZC404.1, ZC404.15, ZC412.10, ZC412.3, ZC412.4, ZC434.8, ZC434.9, ZC443.7, ZC449.7, ZC477.10, ZC477.3, ZC487.1, ZC487.2, ZC513.2, ZC581.9,
ZC8.6, ZC84.1, zfh-2, zfp-3, zfyv-19, zhit-2, zhp-1, zif-1, zig-10, zig-2, zig-5, zig-7, zig-9, zip-1, zip-11, zip-12, zip-6, zipt-1, zipt-11, zipt-2.4, ZK1010.2, ZK1010.5, ZK1010.6, ZK105.6, ZK105.8,
ZK1053.2, ZK1053.4, ZK1055.7, ZK1067.4, ZK1098.6, ZK112.4, ZK112.5, ZK1127.13, ZK1225.1, ZK1225.4, ZK1236.1, ZK1236.9, ZK1248.17, ZK1248.5, ZK1251.3, ZK1290.14, ZK1290.5, ZK1290.7, ZK1307.1, ZK1307.3, ZK1307.4, ZK1307.9, ZK131.11, ZK1320.11, ZK1320.5,
ZK1321.4, ZK177.3, ZK180.6, ZK185.1, ZK185.4, ZK218.1, ZK218.3, ZK218.4, ZK218.7, ZK228.13, ZK265.7, ZK285.2, ZK287.1, ZK328.6, ZK354.9, ZK380.4, ZK39.10, ZK402.1, ZK418.10, ZK418.13, ZK418.2, ZK418.6, ZK470.6, ZK484.7, ZK507.3,
ZK524.4, ZK546.2, ZK546.3, ZK546.7, ZK6.6, ZK616.2, ZK616.5, ZK622.5, ZK632.14, ZK632.4, ZK637.12, ZK637.14, ZK637.15, ZK637.4, ZK643.6, ZK643.7, ZK662.6, ZK666.14, ZK666.8, ZK669.5, ZK673.11, ZK675.4, ZK682.7, ZK686.5, ZK688.1,
ZK688.5, ZK697.3, ZK721.3, ZK783.7, ZK792.7, ZK809.8, ZK813.2, ZK813.6, ZK813.7, ZK822.1, ZK829.7, ZK829.9, ZK84.2, ZK84.4, ZK849.1, ZK856.14, ZK856.4, ZK856.5, ZK858.6, ZK867.2, ZK892.3, ZK892.6, ZK896.4, ZK896.5, ZK899.1,
ZK899.6, ZK899.7, ZK909.3, ZK909.7, ZK930.5, ZK938.3, ZK945.6, ZK945.7, ZK945.8, ZK970.8, ZK994.6, zmp-2, zmp-3, znf-474, znf-593, znf-598, znf-706, ztf-1, ztf-11, ztf-18, ztf-23, ztf-6, ztf-7, ztf-9, zyg-8,
zyx-1

Transcription factor: ref-1 (Regulator of fusion ref-1)
